transcription factor TFIID complex
Xenopus tropicalis, Gene Ontology annotations

A complex composed of TATA binding protein (TBP) and TBP associated factors (TAFs); the total mass is typically about 800 kDa. Most of the TAFs are conserved across species. In TATA-containing promoters for RNA polymerase II (Pol II), TFIID is believed to recognize at least two distinct elements, the TATA element and a downstream promoter element. TFIID is also involved in recognition of TATA-less Pol II promoters. Binding of TFIID to DNA is necessary but not sufficient for transcription initiation from most RNA polymerase II promoters.

Identifier: GO:0005669
Parent terms: is a RNA polymerase II transcription regulator complex; part of RNA polymerase II, holoenzyme
Aspect: cellular component
Evidence codes: IBA biological aspect of ancestor; IEA electronic annotation; ISS sequence or structural similarity

Genes annotated directly (3):
- tbp (TATA-box binding protein): part of, ISS
- taf6l (TATA-box binding protein associated factor 6 like): part of, IEA
- taf8 (TATA-box binding protein associated factor 8): part of, IEA; ISS; IBA

Genes annotated directly: part of, IEA; IBA (8):
taf4, taf4b, taf11, taf6, taf1, taf12, taf7L, taf2

Genes annotated directly: part of, IBA (5):
taf9b, taf13, taf10, taf3, taf5
